GO term: 4-hydroxymandelate synthase activity
Species: Mus musculus
Database: Gene Ontology annotations
Description: Catalysis of the reaction: 4-hydroxyphenylpyruvate + O2 = 4-hydroxymandelate + CO2.
Identifier: GO:0050585
Parent terms: is a oxidoreductase activity, acting on single donors with incorporation of molecular oxygen, incorporation of two atoms of oxygen
Aspect: molecular function
Evidence codes: IBA biological aspect of ancestor; IEA electronic annotation; ISO sequence orthology; ISS sequence or structural similarity

Genes annotated directly (1):
- Hpdl (4-hydroxyphenylpyruvate dioxygenase-like): enables, IEA; ISS; IBA; ISO
